increased RNA level during nitrogen starvation
Schizosaccharomyces pombe, PomBase single-locus phenotype annotations

A cell phenotype in which the amount of RNA measured in a cell when the cell is subject to nitrogen starvation is higher than normal. Total RNA or a specific RNA may be affected.

Identifier: FYPO:0002020
Synonyms: increased RNA level during nitrogen depletion; increased RNA level during nitrogen deprivation; increased transcript level during nitrogen starvation
Parent terms: is a increased RNA level; is a altered level of substance in cell during nitrogen starvation
Child terms with annotated genes: increased RNA level during nitrogen starvation in h- cells (1); increased RNA level during nitrogen starvation in h+ cells (1); increased level of DNA replication gene mRNA during nitrogen starvation (1); increased level of translation gene mRNA during nitrogen starvation (1)

Genes whose perturbation gives this phenotype (26):
- cyr1 (adenylate cyclase): cyr1delta (deletion, transcript expression level) PMID:1657709; cyr1delta (deletion, transcript expression level) PMID:20634885
- gaf1 (DNA-binding transcription factor, nutrient sensing, zf-GATA-type Gaf1): gaf1delta (deletion, transcript expression level) PMID:22900017
- gcn5 (SAGA complex histone acetyltransferase catalytic subunit Gcn5): gcn5delta (deletion, transcript expression level) PMID:29079657
- mat2-Pi (silenced P-specific polypeptide Pi): mei1-B102 (unknown, Not assayed or wild type, transcript expression level) PMID:3025190
- mei2 (RNA-binding protein Mei2): mei2-B71 (unknown, Not assayed or wild type, transcript expression level) PMID:3025190
- mei3 (meiosis inducing protein Mei3;protein Mei3): mei3-N3 (unknown, Not assayed or wild type, transcript expression level) PMID:3025190
- mei4 (DNA-binding forkhead transcription factor, meiotic Mei4): mei4+ (wild_type, Overexpression, transcript expression level) PMID:9528784
- msa1 (RNA-binding protein Msa1): msa1delta (deletion, transcript expression level) PMID:15166138
- pab1 (serine/threonine protein phosphatase PP2A regulatory subunit B-55 Pab1): pab1delta (deletion, quantitative PCR) PMID:28041796; pab1delta (deletion, transcript expression level) PMID:29079657
- pac2 (cAMP-independent regulatory protein Pac2): pac2delta (deletion, transcript expression level) PMID:8536311
- pka1 (cAMP-dependent protein kinase catalytic subunit Pka1): pka1delta (deletion, transcript expression level) PMID:8552099; pka1delta (deletion, transcript expression level) PMID:11739717
- ppa2 (serine/threonine protein phosphatase PP2A catalytic subunit Ppa2): ppa2delta (deletion, transcript expression level) PMID:29079657
- prr1 (stress-responsive DNA-binding transcription factor Prr1): prr1-D418N (amino_acid_mutation, Not assayed or wild type, transcript expression level) PMID:12723602
- ras1 (GTPase Ras1): ras1-val17 (amino_acid_mutation, Not assayed or wild type, transcript expression level) PMID:2300054
- rgs1 (G-protein-signaling regulator Rgs1): rgs1delta (deletion, transcript expression level) PMID:11554925
- rhb1 (Rheb GTPase Rhb1): rhb1-V17A (amino_acid_mutation, Not assayed or wild type, transcript expression level) PMID:19620394
- rhp6 (ubiquitin-conjugating enzyme E2 2): sng1- (nucleotide_mutation, Not assayed or wild type, transcript expression level) PMID:9710635
- rpl3202 (60S ribosomal protein eL32): rpl3202+ (wild_type, Overexpression, transcript expression level) PMID:19682301
- sds23 (protein sds23): sds23+ (wild_type, Overexpression, transcript expression level) PMID:19682301
- ste11 (DNA-binding transcription factor Ste11): ste11-CORE2 (nucleotide_mutation, Not assayed or wild type, transcript expression level) PMID:10982411; ste11+ (wild_type, Overexpression, transcript expression level) PMID:10835379
- sum3 (translation initiation RNA helicase Sum3): sum3+ (wild_type, Overexpression, transcript expression level) PMID:19682301
- taf12 (SAGA complex/transcription factor TFIID complex subunit A Taf12): taf12-5A (amino_acid_mutation, Not assayed or wild type, transcript expression level) PMID:29079657
- tor2 (TORC1 serine/threonine protein kinase Tor2): tor2-51 (unknown, Not assayed or wild type, quantitative PCR) PMID:28041796
- tsc1 (Rheb GAP, hamartin Tsc1): tsc1delta (deletion, transcript expression level) PMID:16624901
- tsc2 (Rheb GAP, tuberin Tsc2): tsc2delta (deletion, transcript expression level) PMID:19620394; tsc2delta (deletion, transcript expression level) PMID:16624901
- wee1 (protein kinase Wee1): wee1-50 (amino_acid_mutation, Not assayed or wild type, transcript expression level) PMID:9135083

Further genes annotated to more specific terms (2):
map1, ssp2
